Organism: Homo sapiens
Source: Enrichr library Rummagene kinases
Set type: gene sets mined from supplementary tables of open-access papers
Resource: https://rummagene.com/

Genes (11):
- CDC42SE2 (CDC42 small effector 2)
- CSF2 (colony stimulating factor 2)
- DNAJC18 (DnaJ heat shock protein family (Hsp40) member C18)
- GNPDA1 (glucosamine-6-phosphate deaminase 1)
- JARID2 (jumonji and AT-rich interaction domain containing 2)
- KIF2A (kinesin family member 2A)
- RAPGEF6 (Rap guanine nucleotide exchange factor 6)
- RNF144B (ring finger protein 144B)
- SLC44A4 (solute carrier family 44 member 4)
- STK10 (serine/threonine kinase 10)
- TRIO (trio Rho guanine nucleotide exchange factor)

Gene set: PMC3060339-emmm0003-0089-SD1.pdf-4-TRIO TRIO
Study: PMC3060339
